Gene list: Regulatory T CL0000815
Species: Homo sapiens
Database: Enrichr library Azimuth Cell Types 2021
Set type: marker genes of a cell type
Resource: https://azimuth.hubmapconsortium.org/

Genes (10):
LAIR2, IKZF2, FOXP3, AC133644.2, CD4, RTKN2, TIGIT, FCRL3, IL2RA, CTLA4
